dendritic transport of messenger ribonucleoprotein complex
Homo sapiens, Gene Ontology annotations

The directed movement of a messenger ribonucleoprotein complex along microtubules in nerve cell dendrites.

Identifier: GO:0098963
Synonyms: dendritic transport of mRNA RNP complex
Parent terms: is a dendritic transport
Aspect: biological process
Evidence codes: IEA electronic annotation

Genes annotated directly (3):
- HNRNPU (heterogeneous nuclear ribonucleoprotein U): involved in, IEA
- PURA (purine rich element binding protein A): involved in, IEA
- SFPQ (splicing factor proline and glutamine rich): involved in, IEA
